microRNA set: L-alpha-amino acid transmembrane transport (GO:1902475)
Species: Mus musculus
Database: miEAA, GO Annotations indirect mature

microRNAs (31):
- mmu-miR-129-1-3p
- mmu-miR-129-2-3p
- mmu-miR-136-5p
- mmu-miR-149-5p
- mmu-miR-17-5p
- mmu-miR-1896
- mmu-miR-1949
- mmu-miR-28b
- mmu-miR-28c
- mmu-miR-297a-5p
- mmu-miR-3064-5p
- mmu-miR-3085-3p
- mmu-miR-3110-3p
- mmu-miR-324-3p
- mmu-miR-329-3p
- mmu-miR-340-5p
- mmu-miR-342-3p
- mmu-miR-3470a
- mmu-miR-3473c
- mmu-miR-34b-5p
- mmu-miR-362-3p
- mmu-miR-377-3p
- mmu-miR-466f-3p
- mmu-miR-466q
- mmu-miR-467f
- mmu-miR-488-5p
- mmu-miR-509-5p
- mmu-miR-5133
- mmu-miR-669c-3p
- mmu-miR-707
- mmu-miR-7b-5p
